Organism: Mus musculus
Source: Gene Ontology annotations
Aspect: biological process
Evidence codes: IDA direct assay; IEA electronic annotation; IGI genetic interaction; IMP mutant phenotype; ISO sequence orthology; TAS traceable author statement

Genes annotated directly (14):
- Chrm5 (cholinergic receptor, muscarinic 5): acts upstream of or within, IDA PMID:11756520
- Chrna4 (cholinergic receptor, nicotinic, alpha polypeptide 4): acts upstream of or within, IMP (regulates dopamine secretion) PMID:12944511
- Chrna6 (cholinergic receptor, nicotinic, alpha polypeptide 6): acts upstream of or within, IMP (regulates dopamine secretion) PMID:12944511; IMP PMID:22836257; IMP PMID:24266758
- Chrnb2 (cholinergic receptor nicotinic beta 2 subunit): acts upstream of or within, IMP (regulates dopamine secretion) PMID:12944511
- Drd2: involved in, IEA | acts upstream of or within, IMP (regulates dopamine secretion) PMID:11943831
- Drd3: acts upstream of or within, IMP (regulates dopamine secretion) PMID:12044470; IMP (regulates dopamine secretion) PMID:9482807 | involved in, ISO; IEA
- Dtnbp1 (dystrobrevin binding protein 1): involved in, IMP PMID:19887632
- Kcna2 (potassium voltage-gated channel, shaker-related subfamily, member 2): involved in, IMP PMID:21233214
- Snca (synuclein, alpha): acts upstream of or within, IGI with Sncg (regulates dopamine secretion) PMID:18333965 | involved in, TAS PMID:21563316; IEA
- Sncg (synuclein, gamma): acts upstream of or within, IGI with Snca (regulates dopamine secretion) PMID:18333965
- Syt1 (synaptotagmin I): involved in, IMP (occurs in axon) PMID:21576241
- Syt11 (synaptotagmin XI): involved in, IEA
- Syt4 (synaptotagmin IV): involved in, IMP (occurs in somatodendritic compartment) PMID:21576241; IEA
- Syt7 (synaptotagmin VII): involved in, IMP (occurs in somatodendritic compartment) PMID:21576241

Genes annotated directly: involved in, ISO; IEA (4):
- Grm2 (glutamate receptor, metabotropic 2)
- Htr2a (5-hydroxytryptamine (serotonin) receptor 2A)
- Pnoc (prepronociceptin)
- Stx1a (syntaxin 1A (brain))

Genes annotated directly: involved in, ISO (4):
Htr1b Oprl1 Prkcb Rab3a

Further genes annotated to more specific terms (14):
Grm5, Cxcl12, Pink1, Gabbr1, Abat, Myo5a, Hc, Entpd1, Oprk1, Cnr1, Pcp4, Rtn4, Slc18a1, Htr6

GO term: regulation of dopamine secretion
Any process that modulates the frequency, rate or extent of the regulated release of dopamine.
Identifier: GO:0014059
Parent terms: is a regulation of catecholamine secretion
Regulates: regulates dopamine secretion
Child terms with annotated genes: negative regulation of dopamine secretion (8); positive regulation of dopamine secretion (10)
